Transcription factor: NFIA (nuclear factor I A)
Organism: Homo sapiens
Source: TFLink, small- and large-scale evidence (part 2 of 2)

Targets, continued:
MRPS18A, MRPS18B, MRPS18C, MRPS2, MRPS23, MRPS31, MRPS33, MRPS6, MRRF, MSI2, MSL1, MSL2, MSLNL, MSN, MST1, MTA1, MTA2, MTARC1, MTCP1, MTERF4, MTF2, MTFP1, MTHFD1L, MTHFD2, MTHFD2L,
MTHFR, MTIF2, MTMR12, MTMR2, MTTP, MTURN, MTUS1, MUC12, MUC5B, MUS81, MVB12A, MVB12B, MXRA7, MYB, MYBPC2, MYC, MYCBP2, MYCL, MYG1, MYH10, MYH7B, MYL12A, MYL6, MYL6B, MYLIP,
MYLK3, MYNN, MYO10, MYO15A, MYO1A, MYO1D, MYO5C, MYO7A, MYO7B, MYOM1, MYRFL, MZF1, N4BP1, N4BP2L2, NAA50, NAA60, NAA80, NAAA, NAB2, NABP2, NADK, NADK2, NADSYN1, NAE1, NAGK,
NAGLU, NAGS, NANS, NAPA, NAPEPLD, NAPRT, NARF, NAT1, NAT2, NBPF1, NBR1, NCAPH2, NCBP1, NCBP2, NCBP2AS2, NCBP3, NCDN, NCKAP1, NCMAP, NCOA4, NCOA6, NCOR1, NCOR2, NCR3LG1, NDE1,
NDEL1, NDRG2, NDUFA10, NDUFA12, NDUFA6, NDUFA7, NDUFA9, NDUFAB1, NDUFAF5, NDUFAF6, NDUFB3, NDUFC2, NDUFC2-KCTD14, NDUFS2, NDUFS3, NDUFS7, NDUFV1, NDUFV2, NDUFV3, NECAB2, NECAB3, NECTIN1, NECTIN2, NEDD4L, NEDD9,
NEIL1, NEK4, NEK6, NEK7, NELFA, NELFB, NEMF, NEMP1, NEMP2, NET1, NEURL2, NEUROD2, NF1, NFAT5, NFATC3, NFATC4, NFE2, NFE2L1, NFE2L2, NFIA, NFIB, NFIC, NFIL3, NFIX, NFKBIA,
NFKBIL1, NFXL1, NFYC, NGEF, NHEJ1, NHERF2, NHLRC1, NHP2, NIPA1, NIPA2, NIPAL1, NIPAL3, NIPSNAP2, NIT2, NKAIN1, NKAPD1, NKD1, NKIRAS1, NKIRAS2, NKTR, NKX6-3, NLRC5, NLRP6, NMB, NME1,
NME2, NME6, NMNAT1, NMRAL1, NMU, NOC3L, NOC4L, NOD2, NODAL, NOL10, NOL11, NOL3, NOL4, NOL4L, NOL8, NOL9, NOM1, NOMO2, NOP10, NOP53, NOSIP, NOTUM, NOXA1, NOXO1, NPC1L1,
NPC2, NPDC1, NPEPPS, NPIPB2, NPM1, NPRL3, NPTXR, NPY1R, NQO2, NR0B2, NR1H3, NR1H4, NR1I3, NR2C2, NR2F1, NR2F6, NR3C1, NR4A3, NRBP2, NREP, NRIP1, NRIP2, NRIP3, NRN1L, NRP2,
NRSN2, NSA2, NSD2, NSDHL, NSFL1C, NSMF, NSRP1, NSUN4, NSUN5, NSUN6, NT5C, NT5DC2, NT5DC3, NT5E, NTAN1, NTN4, NTNG1, NTSR1, NUAK2, NUB1, NUBP1, NUBP2, NUBPL, NUCLEOLIN, NUDC,
NUDCD3, NUDT16, NUDT22, NUDT4, NUDT4B, NUMA1, NUP107, NUP153, NUP155, NUP188, NUP214, NUP42, NUP43, NUP54, NUP62, NUP85, NUPR1, NUS1, NUTF2, NUTM1, NVL, NXF1, NXN, NXT2, NYAP1,
NYX, OAZ1, OAZ3, OBI1, OBSCN, OCEL1, ODAD4, ODAM, ODC1, OGDHL, OGFOD3, OGG1, OLA1, OLFM1, OLFML3, ONECUT1, OPA3, OPRM1, OR13J1, ORAI1, ORM1, ORM2, ORMDL3, OSBP2, OSBPL10,
OSBPL1A, OSBPL2, OSBPL5, OSBPL6, OSBPL7, OSGEPL1, OSGIN1, OSMR, OST4, OTOA, OTUD4, OTUD5, OTUD7B, OTULIN, OVGP1, OVOL1, OXA1L, OXSR1, P2RX6, P2RX7, P2RY8, P4HA1, PABPC4L, PACC1, PACRG,
PACS1, PACS2, PACSIN2, PAH, PAICS, PAIP1, PAIP2B, PAK1, PAK4, PAK6, PALM2AKAP2, PALMD, PAM16, PAN2, PANK2, PAPLN, PAQR4, PARG, PARL, PARP12, PARP14, PARP16, PARP3, PBK, PBX2,
PBX4, PBXIP1, PCBD2, PCBP2, PCCA, PCCB, PCDH9, PCDHGC3, PCED1A, PCED1B, PCGF2, PCGF5, PCID2, PCIF1, PCK1, PCK2, PCLAF, PCNX4, PCSK1, PDCD1, PDCD11, PDCD7, PDE3B, PDE4C, PDE4D,
PDE7A, PDE8A, PDGFB, PDGFRB, PDIA4, PDIA5, PDK1, PDK2, PDK3, PDK4, PDLIM1, PDLIM2, PDLIM4, PDLIM5, PDP2, PDPR, PDS5A, PDXDC1, PDXK, PDZD9, PDZK1, PEAR1, PECAM1, PECR, PEG10,
PEMT, PER1, PERM1, PEX11G, PEX16, PEX2, PEX3, PFDN4, PFKFB3, PFKFB4, PFKM, PGBD1, PGBD5, PGC, PGD, PGF, PGP, PGRMC2, PGS1, PHACTR4, PHB1, PHB2, PHC2, PHF10, PHF19,
PHF20, PHF23, PHF7, PHF8, PHGDH, PHKB, PHKG1, PHLDA1, PHLDB1, PHLPP2, PHYH, PHYHIP, PI16, PI4K2B, PIDD1, PIERCE1, PIEZO1, PIEZO2, PIF1, PIGA, PIGB, PIGBOS1, PIGC, PIGL, PIGM,
PIGN, PIGS, PIH1D2, PIK3C2B, PIK3C3, PIK3CB, PIK3IP1, PIK3R1, PIK3R2, PIK3R3, PIK3R5, PIKFYVE, PIM1, PINK1, PIP4K2B, PIP5K1B, PIPOX, PISD, PITPNA, PITPNC1, PITPNM1, PITX3, PIWIL2, PJVK, PKD1,
PKD1L2, PKD2, PKM, PKP4, PLA2G12B, PLA2G4D, PLAA, PLAAT1, PLAAT5, PLAC9, PLAT, PLAUR, PLBD1, PLBD2, PLCB1, PLCB3, PLCD1, PLCG1, PLCG2, PLD2, PLD3, PLD6, PLEC, PLEK2, PLEKHA3,
PLEKHA8, PLEKHF2, PLEKHG4, PLEKHG4B, PLEKHG6, PLEKHH1, PLEKHH3, PLEKHM1, PLEKHM3, PLG, PLIN5, PLK1, PLPP4, PLS1, PLS3, PLSCR1, PLSCR4, PLXDC1, PLXNB1, PLXNB2, PLXNC1, PMP22, PMVK, PNKD, PNKP,
PNLIPRP1, PNMT, PNP, PNPLA1, PNPLA2, PNPT1, PNRC1, POC5, PODXL2, POGK, POLA1, POLA2, POLD3, POLD4, POLDIP2, POLDIP3, POLE, POLG, POLM, POLR1F, POLR1H, POLR2A, POLR2C, POLR2E, POLR2H,
POLR2I, POLR2J, POLR2M, POLR3C, POLR3D, POLR3E, POLR3K, POMT2, PON1, POP1, POP7, POR, POT1, POTEF, POU2AF1, POU6F1, PPA1, PPA2, PPARA, PPARD, PPAT, PPEF1, PPFIA3, PPFIA4, PPFIBP2,
PPIB, PPIL4, PPIL6, PPL, PPM1A, PPM1D, PPM1F, PPM1H, PPM1J, PPM1K, PPM1N, PPME1, PPP1CA, PPP1CC, PPP1R10, PPP1R12A, PPP1R12B, PPP1R15A, PPP1R16A, PPP1R3C, PPP1R3E, PPP1R3F, PPP1R3G, PPP1R8, PPP1R9A,
PPP2CA, PPP2R1A, PPP2R5B, PPP3CB, PPP6R1, PPP6R2, PPTC7, PRAME, PRAP1, PRCP, PRDM11, PRDM15, PRDX1, PRDX5, PREB, PRELID2, PRELID3B, PREX1, PRG4, PRICKLE1, PRICKLE4, PRKAA1, PRKAB1, PRKAB2, PRKCB,
PRKCE, PRKCH, PRKCI, PRKCZ, PRKD2, PRKN, PRKRIP1, PRLHR, PRM3, PRMT2IP, PROSER2, PROX1, PROX2, PROZ, PRPF18, PRPF4, PRPF40A, PRPF40B, PRPSAP1, PRPSAP2, PRR13, PRR15, PRR27, PRR34, PRR5,
PRR7, PRRC2A, PRRC2C, PRRG2, PRRT1B, PRSS21, PRSS23, PRSS27, PRSS36, PRSS56, PRTG, PRUNE2, PRXL2B, PSCA, PSD3, PSEN1, PSMA1, PSMA5, PSMA6, PSMB7, PSMC2, PSMC4, PSMC6, PSMD2, PSMD4,
PSMD5, PSMD7, PSMD8, PSMF1, PSMG4, PSORS1C1, PSPC1, PSRC1, PTBP1, PTBP3, PTCD1, PTCH1, PTCH2, PTDSS2, PTEN, PTER, PTGES2, PTGFRN, PTHLH, PTK2, PTK2B, PTK6, PTMA, PTP4A1, PTP4A2,
PTPA, PTPN18, PTPN7, PTPN9, PTPRF, PTPRG, PTPRH, PTPRN, PTPRS, PTPRU, PTRH1, PTRHD1, PUM1, PUM2, PURB, PUS10, PUSL1, PVALB, PVALEF, PWWP2B, PXK, PXMP2, PYCR2, PYGL, PYM1,
PYROXD2, PYY, QARS1, QDPR, QKI, QRSL1, QSER1, QTMAN, QTRT1, R3HCC1, R3HDM1, RAB11FIP1, RAB11FIP3, RAB11FIP4, RAB14, RAB17, RAB18, RAB26, RAB27A, RAB28, RAB31, RAB32, RAB37, RAB38, RAB3C,
RAB3D, RAB3GAP2, RAB3IL1, RAB40C, RAB5IF, RAB6A, RAB8A, RABEPK, RABGAP1L, RABL2B, RAC2, RAD17, RAD23A, RAD51C, RAD51D, RAD54L, RAET1G, RAF1, RALGAPA1, RALGDS, RAMAC, RAMP1, RANBP1, RANBP3, RANGRF,
RAP1GAP, RAP2A, RAPGEF3, RAPGEFL1, RARA, RARRES2, RARS1, RASAL1, RASAL2, RASD1, RASGRF1, RASIP1, RASL10B, RASSF7, RAVER1, RB1, RBBP4, RBBP5, RBBP6, RBFOX2, RBIS, RBL2, RBM15B, RBM17, RBM18,
RBM23, RBM25, RBM28, RBM3, RBM34, RBM45, RBMX, RBP4, RBPJ, RBPJL, RBSN, RCAN1, RCBTB1, RCC1, RCC1L, RCCD1, RCL1, RCN1, RCOR3, RDH13, RECQL5, REEP4, RELA, RELCH, REPIN1,
REPS1, RER1, RERE, RESF1, RESP18, RETNLB, RETREG2, REV1, REV3L, REX1BD, REXO4, RFC2, RFC4, RFC5, RFFL, RFLNA, RFPL2, RFX1, RFX4, RGL2, RGN, RGPD8, RGS14, RGS22, RGS3,
RHBDD2, RHBDF1, RHBDL1, RHBG, RHEX, RHOB, RHOBTB2, RHOH, RHOJ, RHOT1, RHOT2, RIBC2, RIC8B, RIDA, RIGI, RILP, RIN2, RIPK1, RIPOR3, RMDN2, RMDN3, RMND1, RMND5A, RNASE11, RNASE2,
RNASET2, RND2, RND3, RNF103, RNF111, RNF114, RNF115, RNF123, RNF126, RNF128, RNF130, RNF144B, RNF149, RNF168, RNF170, RNF181, RNF183, RNF185, RNF186, RNF187, RNF19A, RNF207, RNF212, RNF213, RNF227,
RNF34, RNF40, RNF43, RNFT2, RNH1, RNPEPL1, RO60, ROBO3, ROGDI, ROM1, RORA, RORC, RPA1, RPA3, RPF2, RPH3AL, RPL13A, RPL15, RPL21, RPL26L1, RPL28, RPL3, RPL35A, RPL37, RPL37A,
RPL38, RPL4, RPL5, RPN1, RPP25L, RPRD1B, RPRM, RPS14, RPS15, RPS17, RPS19BP1, RPS23, RPS26, RPS3, RPS3A, RPS6KA1, RPS7, RPS8, RPUSD4, RRAS, RRBP1, RREB1, RRM2, RRN3, RRP1,
RRP15, RRP1B, RRP8, RRP9, RSAD2, RSF1, RSPH3, RSPRY1, RTCA, RTEL1, RTEL1-TNFRSF6B, RTF1, RTKN2, RTL10, RTL4, RTN4, RTN4IP1, RTP3, RUFY2, RUFY3, RUNDC3A, RXFP4, RXRA, RXRB, RYK,
S100A1, S100A10, S100A13, S100A14, S100A4, S100PBP, SAAL1, SACK1A, SAE1, SAFB2, SALL1, SALL4, SAMD10, SAMD11, SAMD13, SAMD4A, SAMD4B, SAP30BP, SAR1B, SARAF, SARDH, SARM1, SASS6, SATB2, SAXO6,
SBNO1, SBNO2, SCAF1, SCAF11, SCAF8, SCAMP5, SCAP, SCAPER, SCARB2, SCG2, SCG3, SCG5, SCGN, SCLY, SCML1, SCML2, SCN1A, SCN2A, SCN8A, SCN9A, SCNN1A, SCNN1D, SCNN1G, SCOC, SCP2,
SCRIB, SCRN2, SCRT1, SCUBE1, SCUBE2, SCYL1, SCYL2, SDC1, SDCBP2, SDCCAG8, SDE2, SDHAF3, SDK1, SDK2, SDS, SDSL, SEC11A, SEC11C, SEC13, SEC14L1, SEC22B, SEC22C, SEC24B, SEC31A, SEC31B,
SEC62, SECISBP2, SECTM1, SEH1L, SELENBP1, SELENON, SELENOP, SELENOT, SELPLG, SEMA3B, SEMA3C, SEMA4B, SEMA4C, SEMA6A, SENP3, SEPTIN1, SEPTIN11, SEPTIN5, SEPTIN7, SEPTIN8, SEPTIN9, SERINC2, SERINC5, SERP1, SERPINA1,
SERPINA10, SERPINA11, SERPINA5, SERPINA7, SERPINB6, SERPINE1, SERPINF2, SERTAD2, SERTAD3, SESN1, SESN2, SETD5, SETD9, SEZ6, SF3A1, SF3A3, SF3B6, SFN, SFTA2, SFTPD, SFXN2, SFXN3, SGK1, SGMS2, SGO2,
SGPL1, SGPP1, SH2B1, SH2B3, SH2D3A, SH2D5, SH2D6, SH3BGR, SH3BGRL, SH3BGRL2, SH3BP1, SH3BP2, SH3GL1, SH3TC1, SH3TC2, SH3YL1, SHANK2, SHARPIN, SHC2, SHC4, SHCBP1, SHFL, SHISA5, SHKBP1, SHLD2,
SHPK, SHPRH, SIAH2, SIKE1, SINHCAF, SIPA1L2, SIPA1L3, SIRAL1, SIRAL2, SIRT1, SIX5, SKAP2, SKI, SKIDA1, SKIL, SLC10A3, SLC11A2, SLC12A1, SLC12A3, SLC13A3, SLC14A2, SLC16A13, SLC16A3, SLC16A5, SLC16A6,
SLC17A6, SLC17A9, SLC19A1, SLC19A2, SLC19A3, SLC1A4, SLC1A5, SLC20A2, SLC22A11, SLC22A16, SLC22A3, SLC22A31, SLC22A4, SLC22A7, SLC23A1, SLC24A1, SLC25A10, SLC25A12, SLC25A13, SLC25A14, SLC25A18, SLC25A20, SLC25A25, SLC25A26, SLC25A27,
SLC25A28, SLC25A29, SLC25A36, SLC25A39, SLC25A42, SLC25A43, SLC25A45, SLC26A11, SLC26A7, SLC26A8, SLC27A1, SLC27A3, SLC27A5, SLC28A1, SLC29A3, SLC2A14, SLC2A4, SLC2A4RG, SLC2A5, SLC2A9, SLC30A10, SLC30A5, SLC30A6, SLC30A7, SLC31A2,
SLC33A2, SLC34A1, SLC35A3, SLC35B1, SLC35B2, SLC35C1, SLC35H1, SLC37A1, SLC38A10, SLC38A11, SLC38A2, SLC38A6, SLC38A9, SLC39A1, SLC39A10, SLC39A11, SLC39A3, SLC39A4, SLC39A8, SLC41A3, SLC43A1, SLC44A1, SLC44A2, SLC44A4, SLC45A4,
SLC46A1, SLC4A2, SLC4A5, SLC4A8, SLC51B, SLC5A11, SLC5A2, SLC5A5, SLC5A6, SLC5A9, SLC60A2, SLC61A1, SLC67A2, SLC68A1, SLC6A12, SLC6A13, SLC6A6, SLC6A9, SLC71A1, SLC75A1, SLC7A11, SLC7A6, SLC8B1, SLC9A1, SLC9B1,
SLC9D1, SLCO2A1, SLCO2B1, SLCO3A1, SLCO4A1, SLF1, SLFN13, SLIRP, SLMAP, SLX4, SLX9, SMAD3, SMAD6, SMAD7, SMAD9, SMAP2, SMARCAD1, SMARCAL1, SMARCD2, SMC1B, SMC3, SMC5, SMC6, SMCR8, SMG1,
SMG6, SMG8, SMG9, SMIM10, SMIM10L1, SMIM12, SMIM14, SMIM15, SMIM19, SMIM22, SMIM8, SMLR1, SMN1, SMNDC1, SMO, SMOX, SMPD1, SMPD2, SMPD4, SMS, SMTN, SMTNL1, SMYD2, SMYD3, SMYD4,
SNAP47, SNAPC2, SNCG, SND1, SNF8, SNRNP200, SNRNP25, SNRNP27, SNRNP35, SNRNP40, SNRNP48, SNRNP70, SNRPA1, SNRPB, SNRPB2, SNRPD3, SNRPE, SNRPG, SNTG1, SNX1, SNX10, SNX14, SNX15, SNX25, SNX29,
SNX30, SNX31, SNX7, SOAT1, SOCS1, SOCS3, SOCS4, SOCS7, SOD2, SON, SORBS3, SORL1, SORT1, SOWAHD, SOX14, SOX18, SOX6, SP110, SP5, SPACA7, SPACDR, SPAG1, SPAG16, SPAG4, SPAG5,
SPART, SPAST, SPATA1, SPATA13, SPATA20, SPATS2L, SPCS1, SPG11, SPHK1, SPINK4, SPIRE1, SPNS2, SPOCD1, SPOCK1, SPOCK2, SPOP, SPOUT1, SPP1, SPRED1, SPRED2, SPRING, SPRY1, SPRY4, SPRYD3, SPRYD4,
SPRYD7, SPSB1, SPSB3, SQOR, SQSTM1, SRARP, SRBD1, SREBF1, SREBF2, SREK1, SREK1IP1, SRFBP1, SRGAP3, SRGN, SRI, SRPK1, SRPK2, SRRD, SRRM1, SRRM2, SRRM3, SRRM5, SRSF10, SRSF2, SRSF9,
SRXN1, SSBP1, SSBP2, SSBP4, SSPN, SSPOP, SSR3, SSTR5, SSX2IP, ST14, ST3GAL1, ST3GAL2, ST3GAL5, ST3GAL6, ST6GAL1, ST6GALNAC6, ST7, ST8SIA1, ST8SIA5, STAM, STAMBP, STAP2, STARD10, STARD3NL, STARD4,
STARD7, STAT1, STAT3, STAT5A, STAT5B, STEAP2, STEEP1, STING1, STK10, STK11, STK11IP, STK17A, STK17B, STK40, STKLD1, STMN3, STMND1, STN1, STON2, STOX1, STPG1, STPG3, STRA6, STRADB, STRN3,
STT3A, STUB1, STUM, STX10, STX16, STX16-NPEPL1, STX18, STX3, STX4, STX6, STXBP6, SUB1, SUCLA2, SUCO, SUGT1, SULT1A1, SULT1A2, SUMF1, SUMO1, SUN2, SUPT4H1, SUPT5H, SURF4, SUSD2, SUSD3,
SVBP, SVIL, SVIP, SVOP, SWAP70, SWI5, SYBU, SYCE3, SYCN, SYDE2, SYMPK, SYN1, SYN3, SYNDIG1L, SYNGR4, SYNJ2BP, SYNJ2BP-COX16, SYNPO, SYNRG, SYP, SYPL2, SYT12, SYT14, SYT4, SYT5,
SYT7, SYT8, SZRD1, SZT2, TAB2, TAB3, TACC3, TACO1, TACR1, TADA1, TAF1, TAF11, TAF15, TAF1C, TAF2, TAF3, TAF4, TAF5, TAF7L, TAF8, TAFA2, TAFA5, TAFAZZIN, TAGLN2, TAMALIN,
TANC1, TANK, TAP2, TAPT1, TARBP1, TARBP2, TARS1, TARS2, TAS1R1, TAS1R3, TASOR, TASOR2, TATDN2, TBC1D1, TBC1D10A, TBC1D10B, TBC1D13, TBC1D14, TBC1D16, TBC1D17, TBC1D19, TBC1D29P, TBC1D30, TBC1D8, TBC1D8B,
TBC1D9, TBC1D9B, TBCB, TBCCD1, TBCD, TBKBP1, TBL1X, TBL1XR1, TBX3, TBX4, TCAF1, TCAIM, TCEA2, TCF12, TCF3, TCF7, TCFL5, TCP11L1, TCP11L2, TDG, TDRD15, TDRD7, TEAD2, TECPR1, TECPR2,
TEDC1, TEF, TENT5B, TERF2, TEX14, TEX2, TEX30, TF, TFAP4, TFEB, TFIP11, TFPI, TFR2, TFRC, TGFA, TGFB1I1, TGFBI, TGFBR2, TGFBR3, TGIF1, TGM2, TGM5, THADA, THAP1, THAP11,
THAP3, THAP7, THEM4, THOC3, THOC5, THOC6, THRA, THUMPD2, TIA1, TICAM2, TICRR, TIFA, TIGD2, TIGD4, TIGD5, TIGD6, TIMM21, TIMM23B, TIMM44, TIMM50, TIMM8A, TIMP2, TINAGL1, TIPARP, TIPE1,
TIPIN, TJAP1, TJP2, TJP3, TK1, TLCD3B, TLE2, TLE3, TLE5, TLE6, TLK2, TLL1, TLL2, TLN2, TLR5, TM4SF1, TM7SF2, TM7SF3, TMBIM1, TMBIM6, TMC6, TMC7, TMCC1, TMCC2, TMCC3,
TMED2, TMEM101, TMEM106A, TMEM106C, TMEM121, TMEM126B, TMEM127, TMEM129, TMEM131L, TMEM135, TMEM138, TMEM143, TMEM14B, TMEM14C, TMEM163, TMEM165, TMEM167A, TMEM167B, TMEM169, TMEM170A, TMEM175, TMEM177, TMEM179, TMEM18, TMEM181,
TMEM182, TMEM184B, TMEM185B, TMEM192, TMEM204, TMEM209, TMEM220, TMEM221, TMEM230, TMEM232, TMEM234, TMEM242, TMEM247, TMEM250, TMEM252, TMEM255A, TMEM259, TMEM263, TMEM37, TMEM39A, TMEM43, TMEM44, TMEM51, TMEM52, TMEM59,
TMEM59L, TMEM62, TMEM64, TMEM82, TMEM86A, TMEM87B, TMEM95, TMIE, TMOD1, TMPRSS6, TMSB10, TMT1A, TMUB2, TMX2, TNFAIP1, TNFAIP2, TNFAIP3, TNFRSF10B, TNFRSF10D, TNFRSF12A, TNFRSF14, TNFRSF1B, TNFRSF25, TNFSF4, TNIP1,
TNK1, TNK2, TNNC1, TNNI3, TNNI3K, TNNT1, TNPO1, TNPO2, TNRC18, TNRC6A, TNRC6B, TNS1, TNS2, TNS3, TNXB, TOB1, TOB2, TOGARAM1, TOLLIP, TOM1, TOM1L2, TOMM22, TOMM5, TOMM6, TOP1MT,
TOP2B, TOP3A, TOP6BL, TOR1A, TOR1AIP1, TOR2A, TOR4A, TOX3, TP53, TP53I11, TP53I13, TP53INP1, TP53TG5, TPD52L1, TPGS1, TPH2, TPI1, TPM1, TPM3, TPM4, TPP2, TPRA1, TPRN, TPST2, TRA2B,
TRABD2A, TRAF3IP2, TRAF4, TRAK2, TRAM1, TRAP1, TRAPPC12, TRAPPC2L, TRAPPC3, TRAPPC6B, TRAPPC9, TRAV12-2, TRAV9-2, TRBC1, TREX1, TRIAP1, TRIB1, TRIB3, TRIM13, TRIM15, TRIM24, TRIM27, TRIM28, TRIM35, TRIM36,
TRIM39, TRIM41, TRIM46, TRIM47, TRIM50, TRIM52, TRIM56, TRIM58, TRIM6, TRIM6-TRIM34, TRIM67, TRIP10, TRIP4, TRIR, TRMO, TRMT10A, TRMT10C, TRMT13, TRMT2A, TRMT6, TRNAU1AP, TROAP, TRPC4, TRPC7, TRPM2,
TRPT1, TRPV2, TRUB2, TSACC, TSC22D4, TSEN2, TSFM, TSLIG1, TSPAN1, TSPAN17, TSPAN3, TSPAN4, TSPAN9, TSPO, TSR3, TSSC4, TSSK3, TSTD2, TTC21A, TTC22, TTC23, TTC23L, TTC27, TTC38, TTC39B,
TTC39C, TTC4, TTC7A, TTI2, TTLL11, TTLL12, TTLL13, TTLL4, TTLL6, TTLL8, TTPAL, TTR, TUBB4B, TUBG2, TUBGCP3, TUBGCP6, TUFT1, TULP3, TUT1, TVP23C, TXLNA, TXNDC12, TXNDC15, TXNIP, TXNRD1,
TYMP, TYMS, TYRO3, U2SURP, UAP1, UBA52, UBAP2, UBAP2L, UBASH3B, UBC, UBE2D3, UBE2E3, UBE2F, UBE2F-SCLY, UBE2G1, UBE2G2, UBE2H, UBE2N, UBE2O, UBE2Q1, UBE2Z, UBE3A, UBE3D, UBE4B, UBP1,
UBQLN4, UBR1, UBR2, UBR5, UBTF, UBXN11, UBXN6, UBXN8, UCHL5, UFD1, UGGT1, UGT2A3, UGT2B10, UGT2B4, UGT2B7, ULK3, UMAD1, UMPS, UNC13A, UNC13D, UNC79, UNC80, UNC93B1, UPF3A, UPP1,
UPP2, UQCC2, UQCC6, UQCRC2, URB1, UROD, USF2, USP15, USP2, USP20, USP22, USP3, USP30, USP32, USP34, USP36, USP42, USP47, USP48, USP54, USP8, USPL1, UTP25, UTP6, UVSSA,
VAC14, VAMP1, VAMP4, VANGL1, VAPA, VASP, VAX2, VCPKMT, VDR, VEGFB, VEZF1, VEZT, VGF, VIL1, VILL, VIM, VIRMA, VMA12, VMA21, VNN3P, VPS13C, VPS13D, VPS16, VPS18, VPS25,
VPS26C, VPS33A, VPS36, VPS37A, VPS37D, VPS51, VPS72, VSIG10, VSIR, VTN, VWA5B2, VWA7, VWA8, VWC2L, WARS1, WAS, WASHC2A, WASHC2C, WASHC4, WBP4, WDFY1, WDHD1, WDPCP, WDR13, WDR25,
WDR31, WDR36, WDR4, WDR44, WDR45, WDR45B, WDR53, WDR59, WDR62, WDR70, WDR73, WDR74, WDR81, WDR82, WDR87, WDR89, WDR90, WEE1, WFDC10B, WFIKKN1, WFS1, WHRN, WIF1, WIPI1, WNT10A,
WNT2B, WRAP53, WRNIP1, WSB1, WSB2, WSCD1, XBP1, XKR9, XKRX, XPA, XPC, XPO1, XPO6, XPO7, XTBD1, XYLB, YAP1, YARS1, YBX3, YIF1A, YIPF6, YPEL1, YTHDC2, YWHAE, YWHAQ,
ZAN, ZAP70, ZBED11, ZBED5, ZBED6, ZBED8L, ZBTB10, ZBTB20, ZBTB24, ZBTB26, ZBTB34, ZBTB35, ZBTB37, ZBTB38, ZBTB4, ZBTB40, ZBTB45, ZBTB7A, ZBTB7C, ZC3H11A, ZC3H12A, ZC3H12C, ZC3H13, ZC3H3, ZC3H4,
ZC3H6, ZC3H7A, ZC3HC1, ZCCHC17, ZCCHC2, ZCCHC24, ZCCHC4, ZCWPW2, ZDHHC16, ZDHHC18, ZDHHC20, ZDHHC23, ZDHHC5, ZDHHC7, ZDHHC8, ZER1, ZFAND1, ZFAND2A, ZFAND2B, ZFAND3, ZFAND4, ZFAND6, ZFP1, ZFP30, ZFP36L1,
ZFP36L2, ZFP62, ZFPM1, ZFYVE16, ZFYVE21, ZFYVE27, ZFYVE28, ZGPAT, ZHX1, ZHX1-C8orf76, ZKSCAN1, ZKSCAN2, ZKSCAN3, ZKSCAN4, ZMIZ1, ZMPSTE24, ZMYM1, ZMYM3, ZMYM5, ZMYND15, ZMYND8, ZNF101, ZNF117, ZNF134, ZNF143,
ZNF155, ZNF165, ZNF175, ZNF180, ZNF19, ZNF20, ZNF200, ZNF205, ZNF207, ZNF211, ZNF212, ZNF213, ZNF217, ZNF223, ZNF224, ZNF225, ZNF230, ZNF250, ZNF251, ZNF26, ZNF264, ZNF268, ZNF274, ZNF277, ZNF28,
ZNF280D, ZNF281, ZNF3, ZNF304, ZNF320, ZNF321P, ZNF331, ZNF335, ZNF337, ZNF350, ZNF354A, ZNF37A, ZNF384, ZNF385A, ZNF391, ZNF395, ZNF398, ZNF41, ZNF416, ZNF419, ZNF425, ZNF436, ZNF443, ZNF444, ZNF449,
ZNF460, ZNF461, ZNF467, ZNF468, ZNF473, ZNF48, ZNF484, ZNF487, ZNF491, ZNF501, ZNF502, ZNF503, ZNF524, ZNF530, ZNF543, ZNF549, ZNF554, ZNF569, ZNF57, ZNF570, ZNF576, ZNF580, ZNF581, ZNF583, ZNF584,
ZNF594, ZNF595, ZNF609, ZNF610, ZNF620, ZNF621, ZNF622, ZNF624, ZNF628, ZNF638, ZNF641, ZNF653, ZNF687, ZNF688, ZNF696, ZNF697, ZNF7, ZNF707, ZNF746, ZNF75D, ZNF76, ZNF765, ZNF768, ZNF770, ZNF771,
ZNF775, ZNF781, ZNF786, ZNF792, ZNF8, ZNF813, ZNF816, ZNF827, ZNF830, ZNF843, ZNF846, ZNF860, ZNF862, ZNFX1, ZNHIT2, ZNHIT6, ZNRD2, ZNRF3, ZP3, ZPR1, ZRANB3, ZSCAN12, ZSCAN16, ZSCAN2, ZSCAN31,
ZSCAN9, ZSWIM4, ZWILCH, ZYX
